Phenotype: increased sperm mitochondrial size
Species: Mus musculus
Database: Mouse Genome Informatics, Mammalian Phenotype annotations of single-gene genotypes
Description: increased size of the cellular organelles responsible for energy production in the sperm mitochondrial sheath
Identifier: MP:0014467
Synonyms: enlarged sperm mitochondria
Parent terms: is a increased mitochondrial size; is a abnormal sperm mitochondrial morphology

Genes whose perturbation gives this phenotype (5):
- Lancl1 (LanC (bacterial lantibiotic synthetase component C)-like 1): Lancl1<tm1.1Pfw>/Lancl1<tm1.1Pfw> PMID:35469022
- Lrrc46 (leucine rich repeat containing 46): Lrrc46<em1Cya>/Lrrc46<em1Cya> PMID:35955660
- Gpx4 (glutathione peroxidase 4): Gpx4<tm3Marc>/Gpx4<tm3Marc> PMID:19417079; Gpx4<tm4Marc>/Gpx4<+> PMID:25922076
- Pla2g3 (phospholipase A2, group III): Pla2g3<tm1Murm>/Pla2g3<tm1Murm> PMID:20424323
- Mff (mitochondrial fission factor): Mff<Gt(AZ0438)Wtsi>/Mff<Gt(AZ0438)Wtsi> PMID:33476744
